# cbt (cabut)

Organism: Drosophila melanogaster
Source: ChIP-Atlas target genes
Method: ChIP-seq peaks within 1 kb of the transcription start site, averaged over public experiments; at most 1,000 genes are listed

Genes ranked by mean peak score (1000):
ORY, oc, opa, Vsx2, grn, RNASEK, Prosalpha6, Npc1a, trh, unc-4, ap, Aldh, otp, fray, CG7694, Ssl1, Chro, disco, CG1607, CG5757, CG5098, par-6, CG8188, ClpP, CtsL4,
ppk29, eEF5, Bcs1, tup, Phf7, CG9577, vlc, eyg, Fmo-2, cad, CG43711, SsRbeta, Pgm1, ova, eEF1delta, PIG-Wb, Gk2, Dfd, Vsx1, tsr, sei, Usp14, CG4972, mid, disco-r,
Top2, CG10026, H15, Fbl6, Lim1, Jheh1, U2af50, PIG-Q, Cyp1, ocm, vg, l(3)73Ah, CG32163, tai, L, btd, Tlk, Rala, Sox21b, CG3107, Asator, prage, CG34376, CG34288, CG12499,
PNPase, Gprk2, CG2816, Sry-delta, caup, lolal, wg, CG18480, Galphai, numb, caz, CG32576, Ptx1, SoxN, nanos, Syt1, CG11779, SmD1, Ptp69D, gek, enok, lbe, RpS27A, Ip259, toy,
nonA, jvl, eff, CG2811, aux, CG31516, pnr, px, pes, Muc26B, CG11362, RpL17, mirr, tsu, cnc, ppk5, Mkrn1, Mcad, Dr, CG17896, CG17778, Ank2, Hs3st-A, CG18135, E5,
for, nmd, CG17683, CG17486, en, ems, Tom20, Gabat, Sfmbt, CG9743, CG5439, CG43925, Sar1, RpL5, CG17490, Polr2H, CG11247, sky, Ptp99A, CG43739, GstT4, CG42673, mip130, Rbcn-3B, Edem1,
bi, fs(1)N, DAAM, Svil, mys, fs(1)h, Pomp, CG9932, GLS, ERR, CG17883, Atg18a, p47, CG5510, glo, COX5A, dpr5, Der-1, CrebB, CG5676, RpL7, Ripalpha, CG9171, mRpL53, CG33155,
AGO1, RpL15, rumi, Usp12-46, CG7029, CG6511, CG32022, yki, Gpat4, cv-2, bsk, Ror, CG31717, ro, T48, msk, Arp3, Rsf1, REPTOR-BP, CG13096, unc-5, Pgk, MESK4, CG31274, CG18622,
Pepck1, CG45087, glec, CG13912, MFS18, SrpRbeta, Hpf1, Sesn, SLO2, Prx6c, CG46429, Ptip, Drp1, shams, CG11920, CG42340, CG3918, Abl, sens-2, RpS28a, Mgat2, Axn, Idh3b, RpL23A, Gga,
Vha55, Snx3, r2d2, Herp, corto, MCU, PolA2, CG31064, pico, Nup205, cbt, Abd-B, Doc3, orion, CG5455, Prx6b, CG11825, stx, ras, CG33474, Tpr2, abd-A, JMJD6, Muted, CG7071,
P58IPK, RasGAP1, Tpst, CG46311, Nrx-1, CG5377, snama, mtTFB1, Ccdc56, CG11658, alien, Try29F, Tim17b, CG18661, CG2924, RpL10, Pde8, SMC2, Ercc1, TRAM, TfIIB, Bug22, drongo, LeuRS-m, Dhc64C,
RpL41, NaCP60E, C15, Socs36E, CG2017, CG17681, Optix, Lk6, CG11050, CG15531, N, eIF2Bepsilon, Ocrl, Cdc23, CG6574, CG31683, CG18858, PhKgamma, BubR1, ced-6, TER94, RanBPM, CG12896, Cpsf160, Asx,
Ubc6, sgll, CG2993, drm, Mrp4, cib, CG6006, svp, lab, CG5292, mad2, sax, Nop17l, Doc2, Dll, CG31687, grp, RYBP, CG31637, kermit, Wdr62, Rpp20, COX6B, CG33932, CG18809,
alt, CG7655, mub, Plp, CG41128, Synd, CG31522, Nelf-A, CG3337, RpL12, cpo, Snoo, CG7231, CG5056, dac, Spn88Eb, Mau2, His4:CG33909, His4:CG33905, His4:CG33903, His4:CG33901, His4:CG33889, His4:CG33887, His4:CG33885, His4:CG33883,
His4:CG31611, His3:CG33866, His3:CG33863, His3:CG33860, His3:CG33857, His3:CG33854, His3:CG33851, His3:CG33848, His3:CG33845, His3:CG33842, His3:CG33839, His3:CG33836, His3:CG33833, His3:CG33830, His3:CG33827, His3:CG33824, His3:CG33821, His3:CG33818, His3:CG33815, His3:CG33812, His3:CG33809, His3:CG33806, His3:CG33803, His3:CG31613, His2B:CG33904,
His2B:CG33898, His2B:CG33896, His2B:CG33894, His2B:CG33892, His2B:CG33890, His2B:CG33868, CG6966, shn, Nf1, CG9663, CG17746, Top1, Tango5, CG10628, Dus3, RpL22, Hr39, CG31626, Scgbeta, RpS27, Nup37, CG17202, dpr11, dally, swi2,
RhoGAP16F, BTBD9, Atg8a, CG5916, Mic26-27, CG15097, CG15082, l(2)gd1, Reps, Mpcp2, CG43246, inv, MAN1, Chi, Got2, alph, Gale, Fsn, Dp, CG31041, lectin-22C, Su(dx), Rfx, egl, RpS5a,
IKKbeta, Golgin245, Chchd2, CG5013, CG13560, ec, Samuel, wech, Rilpl, neur, hyx, nAChRalpha5, mRpL47, Mapmodulin, Kdm3, CG8176, mbl, kibra, Rab2, Mob4, D, mthl15, me31B, Lar, smo,
RpL30, HSPC300, CG42741, CG3847, CG3163, CG17078, RpL34b, CkIalpha, CG8160, CG8132, zpg, al, Rexo5, LpR2, Hex-A, Chchd3, CG6073, CG34130, Taf7, Mtap, EMC1, CG6550, CG9356, CG8135, BBIP1,
snRNP-U1-C, gukh, InR, sm, cnn, Golgin97, Sgs3, Doc1, CG7512, CG30457, CG18766, cu, CG18577, COX7AL2, CheB93b, CG3556, CG17528, Atox1, Ufd1, NaPi-III, CG43736, eIF3c, drpr, CG11629, CG11085,
CG10600, CG10019, CCHa1-R, ABCD, cyst, Pym, ph-d, betaCOP, CG9630, mRpL4, U4-U6-60K, TfIIA-S, Pli, CG7564, CG4440, Lac, tal-AA, tal-3A, tal-2A, tal-1A, ph-p, wuho, Vps13D, Top3beta, Mat1,
Dis3, Rrp5, CG10973, CASK, cic, Dph2, CG44001, CG44000, CG33995, CG31650, CG14860, trbd, pen-2, dmt, Ote, CG32369, scro, squ, pzg, CG12974, Stt3B, CG11839, RhoBTB, Ide, CG3626,
Rubicon, CG32532, Adk3, bmm, Spec2, RpL13A, Dph4, gny, RpS29, CG12054, ATPsynC, csw, Treh, PGRP-LB, vig, srp, dod, Trc8, pk, inc, hpo, Vha44, Sgs1, Hmgs, CG15120,
CG14795, CG12828, polo, pod1, P5CDh1, CG13003, C3G, hppy, Hrb87F, B52, dome, Ubqn, TppII, ND-MWFE, DEF8, ss, CG4612, Brca2, tho2, Su(z)2, Fem-1, vvl, mib1, l(3)psg2, CkIIbeta,
Sec61alpha, Daxx, CG15525, CG11504, Sfp26Ad, Gpdh1, nudE, CG6707, CG46387, Act5C, Snx27, Rho1, CG9801, CG8414, Nasp, CG2765, dco, org-1, G9a, CG32137, CG3038, bs, bab2, Pop2, MagR,
CG6928, CG12379, Moe, CG2059, CG1677, mRpS7, Cdk1, CG33465, wcy, tsh, raw, Msr-110, FAM21, CycA, CG7785, CG5674, CG4949, CG31523, CG11180, tank, CG12194, Sin1, Sap-r, CG34033, CG17385,
CG1648, retn, dup, Sox102F, SRPK, SREBP, Gyc76C, CG42637, CG40228, SkpA, Rrp40, RhoGAP93B, Hmt4-20, Eno, AGO2, Rh5, CG11791, scra, TAF1C-like, MESK2, CG1360, trx, stwl, nemy, fl(2)d,
chif, Msp300, CG4455, Hyls1, CG3919, CG3638, CG13339, rux, MCTS1, Capr, ast, Tektin-C, THADA, S, RtGEF, La, Hers, Tina-1, CG6420, CG14244, Grip91, kn, Scr, Roc2, Not1,
Nt5c, Buffy, wde, unpg, salm, klar, Pi3K92E, CG12935, BORCS6, nsl1, jar, Tfb5, SelT, Rtnl1, Rme-8, CG31917, Acyp2, wgn, tral, sti, c12.2, c12.1, RpL18A, MESR4, Socs16D,
CG9175, mthl2, TM9SF3, Ddr, unk, aqz, spdi, Snp, CG13501, ERp44, CG3632, wake, loco, fd96Cb, ecd, Sxl, Sirup, Nrg, Maf1, His2B:CG33910, His2B:CG33902, His2B:CG17949, His2A:CG33829, His2A:CG33826, His2A:CG33823,
His2A:CG33820, His2A:CG33817, His2A:CG33814, His2A:CG33808, His2A:CG31618, CG7227, CG13806, dnc, Sans, SCCRO3, Fcp3C, CG3939, CG31729, CG30059, cindr, SerRS, NAT1, CG17260, sta, Ziz, Obp28a, tio, sw, sowah, Stacl,
RhoGAP18B, CG30472, Glut4EF, CG46467, Myo31DF, Git, Elp2, CG6094, CG5114, CG43102, bol, Mfe2, Dhpr, so, sdk, gudu, fal, Sgt1, Prosap, Pep, Galk, CG5149, CG5068, Dpm3, CG18278,
CG12986, Spn, CG8306, lace, Cp38, smash, CG4293, Appl, zf30C, Poxm, Dd, CG1486, Atpalpha, smg, milt, ball, Ten-a, Mob2, Men-b, His2Av, CG7394, CG6051, CG5087, hts, her,
aph-1, Trpgamma, Snx21, Mnn1, CalpA, SCAP, eIF1A, Vps39, Phs, CG3764, p23, CG17816, ArgRS-m, unc-119, pkaap, modSP, jigr1, gol, goe, elB, crp, TTLL4B, Sp1, Pi3K21B, Fancm,
SmD3, STUB1, Oda, Echs1, ftz-f1, Lap1, Agps, tej, dock, CG3862, CG9018, ACXD, whd, hth, Mnt, PolA1, CG43844, bel, His2B:CG33908, His2B:CG33906, His2B:CG33900, His2B:CG33888, His2B:CG33886, His2B:CG33884, His2B:CG33880,
His2B:CG33878, His2B:CG33870, Uch-L5, Ref1, Jarid2, Pglym78, His2A:CG33865, His2A:CG33862, His2A:CG33850, His2A:CG33847, His2A:CG33844, His2A:CG33841, His2A:CG33838, His2A:CG33835, His2A:CG33832, CG31021, CG2246, CG11882, fy, emb, ebi, RpL32, Pp1-87B, NANS, CG7943,
CG15093, Act42A, AP-2alpha, dikar, tey, lig, TfAP-2, CtsB, CG17977, amrt, B-H2, tun, CG8249, pum, Dpit47, CG44249, CG3548, Adf1, ATPsynF, wmd, levy, lute, CG4238, mus301, mRpS16,
cg, Hsp70Bc, Hnf4, DnaJ-1, Setx, ave, Rpn6, Myd88, CG11964, coro, CG6833, scny, fne, Shmt, MED7, Cap-H2, CG3726, tow, tant, fra, bigmax, Vha68-2, Rtf1, Rim2, Jon65Ai,
Hmu, CG5065, pita, nero, ckn, aPKC, Usp47, Eglp4, Dlg5, CG4970, CG1910, Baldspot, Orai, UQCR-C2, Epg5, CG33170, CG33169, cos, Dhx15, CG4853, mRpL13, galectin, Uba1, Oatp74D, CG7692,
CG6333, CG3358, CG10602, AMPdeam, nod, CG3631, CG11655, Alh, l(3)05822, Dlc90F, ppk8, not, bora, Taf4, Ptpmeg2, MFS17, EDTP, Cyp317a1, CG3386, CG3348, CG15011, CG1354, CG13430, CG13300, CG1309
